Gene set: regulation of cyclin-dependent protein serine/threonine kinase activity (GO:0000079)
Species: Saccharomyces cerevisiae
Database: YeastEnrichr library GO Biological Process 2018
Set type: genes annotated to a Gene Ontology biological process

Genes (28):
CKS1, CLB6, MIH1, CLN1, PTC2, SIP3, SSN8, CLN2, CTK2, BCP1, PCL10, CLN3, CCL1, PCL2, CLB3, BUR2, LAM1, PTC3, SWE1, PCL7, CLB5, PCL1, PHO80, TFB3, CLB4,
CLB1, SIC1, CLB2
